Organism: Mus musculus
Source: miEAA, miRWalk GO mature

microRNAs (6):
- mmu-let-7b-5p
- mmu-miR-196a-5p
- mmu-miR-19b-3p
- mmu-miR-26a-5p
- mmu-miR-362-5p
- mmu-miR-425-5p

microRNA set: GO0006284 base excision repair
